# SNX9

Organism: Homo sapiens
Source: miEAA, NPInter mature

microRNAs (56):
- hsa-miR-744-3p
- hsa-miR-2052
- hsa-miR-26a-1-3p
- hsa-miR-302a-3p
- hsa-miR-26b-3p
- hsa-miR-664a-3p
- hsa-miR-532-3p
- hsa-miR-30e-3p
- hsa-miR-26a-2-3p
- hsa-miR-135a-5p
- hsa-miR-181d-5p
- hsa-miR-301a-3p
- hsa-miR-522-3p
- hsa-miR-181c-3p
- hsa-miR-301b-3p
- hsa-miR-656-3p
- hsa-miR-130b-3p
- hsa-miR-31-3p
- hsa-miR-519a-3p
- hsa-miR-30c-1-3p
- hsa-miR-630
- hsa-miR-625-3p
- hsa-miR-224-3p
- hsa-miR-33b-3p
- hsa-miR-30b-3p
- hsa-miR-190b-5p
- hsa-miR-1306-3p
- hsa-miR-567
- hsa-miR-181a-3p
- hsa-miR-30d-3p
- hsa-miR-454-3p
- hsa-miR-190a-5p
- hsa-miR-1279
- hsa-miR-30a-3p
- hsa-miR-3148
- hsa-miR-493-3p
- hsa-miR-518a-3p
- hsa-miR-590-3p
- hsa-miR-582-3p
- hsa-miR-519c-3p
- hsa-miR-527
- hsa-miR-4262
- hsa-miR-561-3p
- hsa-miR-2054
- hsa-miR-548c-3p
- hsa-miR-551b-3p
- hsa-miR-33a-3p
- hsa-miR-548b-3p
- hsa-miR-1284
- hsa-miR-519b-3p
- hsa-miR-135b-3p
- hsa-miR-130a-3p
- hsa-miR-195-3p
- hsa-miR-4295
- hsa-miR-32-3p
- hsa-miR-181b-5p
